GO term: npBAF complex
Species: Rattus norvegicus
Database: Gene Ontology annotations
Description: A SWI/SNF-type complex that is found in neural stem or progenitor cells, and in human contains actin and proteins encoded by the ARID1A/BAF250A or ARID1B/BAF250B, SMARCD1/BAF60A, SMARCD3/BAF60C, SMARCA2/BRM/BAF190B, SMARCA4/BRG1/BAF190A, SMARCB1/BAF47, SMARCC1/BAF155, SMARCE1/BAF57, SMARCC2/BAF170, PHF10/BAF45A, ACTL6A/BAF53A genes. The npBAF complex is essential for the self-renewal/proliferative capacity of the multipotent neural stem cells.
Identifier: GO:0071564
Parent terms: is a SWI/SNF superfamily-type complex
Aspect: cellular component
Evidence codes: IBA biological aspect of ancestor; IEA electronic annotation; ISO sequence orthology; ISS sequence or structural similarity

Genes annotated directly (5):
- Phf10 (PHD finger protein 10): part of, IEA; ISS; ISO
- Smarcc1 (SWI/SNF related BAF chromatin remodeling complex subunit C1): part of, IBA; IEA; ISO
- Smarcd2 (SWI/SNF related BAF chromatin remodeling complex subunit D2): part of, IEA
- Smarca4 (SWI/SNF related BAF chromatin remodeling complex subunit ATPase 4): part of, ISS; ISO
- Smarcb1 (SWI/SNF related BAF chromatin remodeling complex subunit B1): part of, IBA; ISO

Genes annotated directly: part of, ISO (4):
Arid1a Smarca2 Smarce1 Ss18

Genes annotated directly: part of, IEA; ISO (4):
Actl6a, Smarcc2, Smarcd1, Smarcd3
